GO term: positive regulation of keratinocyte apoptotic process
Species: Canis lupus familiaris
Database: Gene Ontology annotations
Description: Any process that activates or increases the frequency, rate or extent of keratinocyte apoptotic process.
Identifier: GO:1902174
Synonyms: up regulation of keratinocyte apoptotic process; up-regulation of keratinocyte apoptotic process; upregulation of keratinocyte apoptotic process
Parent terms: is a regulation of keratinocyte apoptotic process; is a positive regulation of epithelial cell apoptotic process
Regulates: positively regulates keratinocyte apoptotic process
Aspect: biological process
Evidence codes: IEA electronic annotation

Genes annotated directly (1):
- SFRP4 (secreted frizzled related protein 4): involved in, IEA
